# translation factor activity, RNA binding

Organism: Canis lupus familiaris
Source: Gene Ontology annotations
Aspect: molecular function
Evidence codes: IBA biological aspect of ancestor; IEA electronic annotation

Functions during translation by binding to RNA during polypeptide synthesis at the ribosome.

Genes annotated directly (2):
- CPEB3 (cytoplasmic polyadenylation element binding protein 3): enables, IBA; IEA
- CPEB4 (cytoplasmic polyadenylation element binding protein 4): enables, IBA; IEA

Genes annotated directly: enables, IEA (4):
- CPEB1 (cytoplasmic polyadenylation element binding protein 1)
- CPEB2 (cytoplasmic polyadenylation element binding protein 2)
- EIF4G1 (eukaryotic translation initiation factor 4 gamma 1)
- MTIF3 (mitochondrial translational initiation factor 3)

Identifier: GO:0008135
Parent terms: is a translation factor activity
